Organism: Homo sapiens
Source: Alliance of Genome Resources disease annotations
Evidence codes: IAGP association of genotype and phenotype; IEA electronic annotation

Associated genes (1):
- TP63 (tumor protein p63): implicated via orthology, IEA based on Trp63 (Mmu) | implicated, IAGP PMID:11159940; IAGP

Disease: ankyloblepharon-ectodermal defects-cleft lip/palate syndrome
An ectodermal dysplasia that is characterized by ankyloblepharon filiforme adnatum and cleft lip and palate, and that has material basis in heterozygous mutation in the tumor protein p63 (TP63) gene on chromosome 3q27.
Identifier: DOID:0090119
Synonyms: AEC syndrome; ANKYLOBLEPHARON-ECTODERMAL DEFECTS-CLEFT LIP/PALATE; Ankyloblepharon-Ectodermal Defects-Cleft Lip and Palate Syndrome; Ankyloblepharon-Ectodermal Defects-Cleft Lip-Cleft Palate; Hay-Wells syndrome; Hay-Wells syndrome dominant form
Parent terms: is a autosomal dominant disease; is a ectodermal dysplasia; is a cleft palate; is a Eye Abnormalities; is a cleft lip
